Transcription factor: ZNF502 (zinc finger protein 502)
Species: Homo sapiens
Database: ChEA3 tissue library, circulatory
Content: genes co-expressed with the factor in samples of this tissue

Co-expressed genes (300):
LRRFIP1P1, SMIM20, KRCC1, CHUK, GOLGA5, CH17-5A7.1, EXOC1, PUS3, ZNF287, IMMP1LP2, CFAP96, FAF2, RINT1, ZNF23, FMO4, MTERF3, ZNF304, TTC27, GTF2H1, FBXO8, TCEA1, ZCWPW1, DDX20, RUFY1, RP4-777O23.3,
AC005517.3, IMPACT, PPFIA1, MROH8, CCDC47, LCT, ZNF879, PCDHB19P, RP11-159D12.5, EEF1A1P39, RP11-1212A22.4, ZNF57, GZMM, DDX50, H2BW2, ZNF8-ERVK3-1, RP4-612B18.3, RP11-490K7.4, QNG1, COG3, ZNF277, RP11-504P24.5, MRPL42P4, MBD4, AKR1C7P,
SPTY2D1, ABCG5, FIP1L1, HMGB1P22, ADGRG4, RNF6, SYF2, TPTE2P1, ZNF311, RP11-457K10.2, PAX3, ALK, EIF1P4, ZNF101P2, RAD1P2, ARMC8P1, OR5K2, RP11-537I16.2, RP11-640N20.1, TRAV26-1, RP11-161H23.8, VTA1, AC254995.1, IL27, SUMO1P1,
TRBV14, C3orf49, TRAV13-1, FGF21, PABPC1P5, AF277315.13, TRAJ26, APOOP5, RP11-496H1.1, AC010150.1, HPCAL4, TRGV3, CLECL1, RPL30P1, AC087651.2, C9orf50, AC011816.1, ZNF80, RP11-454H13.1, CCNT2P1, DYNLL1P6, RP11-730A19.7, HIF1AP1, TMF1, KB-1410C5.4,
OFD1P13Y, TRAJ53, CH17-262O2.2, NSRP1P1, RP11-328L11.1, FXYD7, NIPA2P2, CD1C, AC105052.1, RP11-511B7.1, RP11-187E13.3, STON1-GTF2A1L, H2BW1, ATP13A5, CXorf65, RP3-323K23.3, TRAF6P1, RP11-307O1.1, RP11-164N20.2, RP11-365O16.1, RFPL2, RPL7AP12, RPS29P13, IPMKP1, CYCSP55,
RP11-144C15.1, ABHD17AP3, CTD-2017D15.1, RPL17P49, FAAH2, KRASP1, TBCAP3, RP11-178C3.6, CEBPZ, RP11-206L10.8, RP11-344N17.11, RP11-478C6.4, IGSF22, RP3-403A15.1, MYL11, RPF1, RP11-753C18.8, RP11-767N6.2, TSPAN32, RP3-437C15.1, TRIM34, UTP25, FAM209B, RP11-356M17.1, RP11-829H16.5,
TMEM92, CTSG, RP4-539M6.18, SEPTIN7P3, ZNF165, EIF1P5, ECPAS, CDNF, FCER1A, LGALS2, OR10AE3P, RP11-33E24.3, CCL15, PABPC1P3, RP13-483F6.2, RP5-1053E7.2, AC068831.11, RPS3AP1, AL138479.3, CRIP1P4, KRTCAP3, RP11-654E17.2, RP11-249C24.12, CLEC4A, RPL38P4,
RP11-262M14.2, COX4I1P2, AC208162.1, AC225828.1, AC254847.1, CRIP1P2, AF165138.7, MRPL37P1, HSPE1P18, RP11-490D19.8, RP11-439K3.4, HPGDS, BRAP, TRIM60, TNFRSF18, RPL36AP6, SPTLC1P5, AC104843.4, DDX18, SLC25A41, CRNKL1, RPL21P3, SIRPB3P, RP11-91I11.1, RP11-77K12.7,
AMZ2P2, TRAV12-3, RP11-112N19.1, RPL12P30, RP4-736I12.1, LYLDT1, CTD-3141N22.1, RP11-364B6.2, SMPD4P1, RP11-290D2.5, RP11-175I6.1, CYCSP46, AP000344.4, RP11-209A2.1, MMADHC, RP11-90H3.2, CLINT1, ASNSD1, CYP2F1, RP11-122C5.2, FPR2, RP11-666A8.11, OTOG, RP11-959I15.1, SUPT3H,
MRPS21P3, RNMT, RP11-446E24.4, LZTFL1, TIMM17BP1, CCT4P2, NPIPA3, CDC40, AC006445.6, RP11-466F5.3, RP11-108B14.4, NIFK, AC073551.1, PPIL4, RP11-577H5.1, PDCD1, SNRPGP1, RPL5P20, RP11-451M19.2, MCHR2, ELOCP32, SNX4, CYP2D7, RP11-270C12.3, RPL21P40,
TRAV18, RP11-275I14.2, RP11-686D22.6, NDUFB4P9, ZNF14, RPS26P34, ANXA1, CELA2A, S100A8, TRGVB, ZMAT2, OR8S1, MTATP6P17, RP11-436J20.1, HMGN3P1, RP11-761B3.1, RP11-259P15.1, PPIAP20, RP11-216N21.1, RPL35AP19, RP11-601I15.1, ZNF274, LL22NC03-80A10.6, BBS12, UFSP2,
USP9YP3, XXBAC-BCX105G6.12, ZMYND11, RP11-485C11.1, AL355480.3, TOPORS, ALG10, AC090154.1, CYP4F30P, CTB-31N19.4, BEST2, FLACC1, GOPC, RP11-104C4.6, RFX4, HLA-DRB2, TDP2, CTA-242H14.1, COX7CP1, FRG1KP, SMIM1, RP11-9G10.1, RP11-502F1.2, THAP12, CCL19
